# regulation of exit from mitosis

Organism: Candida dubliniensis CD36
Source: Gene Ontology annotations
Aspect: biological process
Evidence codes: IEA electronic annotation

Any process involved in the progression from anaphase/telophase to G1 that is associated with a conversion from high to low mitotic CDK activity.

Genes annotated directly (1):
- CD36_72430 (Ran guanyl-nucleotide exchange factor): acts upstream of or within, IEA

Further genes annotated to more specific terms (2):
- CDC14 (phosphoprotein phosphatase)
- CDC28 (cyclin-dependent serine/threonine-protein kinase)

Identifier: GO:0007096
Parent terms: is a regulation of mitotic cell cycle phase transition
Regulates: regulates exit from mitosis
Child terms with annotated genes: positive regulation of exit from mitosis (2)
